heterochromatin island
Aspergillus nidulans FGSC A4, Gene Ontology annotations

A region of facultative heterochromatin formed dynamically at specific loci in response to environmental signals, independently of RNAi.

Identifier: GO:1990342
Parent terms: is a heterochromatin
Aspect: cellular component
Evidence codes: IEA electronic annotation

Genes annotated directly (1):
- hdaA (histone deacetylase HDA1): is active in, IEA
